Gene-disease associations from all sources, text mining included, DisGeNET
Organism: Homo sapiens
Each line gives the genes, then the name.

ABCB11, ATP8B1, ABCB4, CELA3B -> Cholestasis, Progressive Familial Intrahepatic, 2
ATP8B1, ABCB4, ABCB11 -> Cholestasis, benign recurrent intrahepatic 1
ABCB11 -> Cholestasis, benign recurrent intrahepatic 2
CYP7A1, ATP8B1, ABCB4, ABCB11, FGF19 -> Cholestasis, chronic
ABCB4, ATP8B1, ABCB11 -> Cholestasis, progressive familial intrahepatic 3
TJP2, HSD3B7 -> Cholestasis, progressive familial intrahepatic 4
ABCB4, GNMT, MIR873 -> Cholestatic hepatic disorder
PLAT, PLAU -> Cholesterol Embolism
LIPA, CES1, ABCA1 -> Cholesterol Ester Storage Disease
CETP -> Cholesterol measurement test
CETP -> Cholesteryl Ester Transfer Protein Measurement
ACHE, PON1 -> Cholinergic crisis
CLEC10A, MGLL, SERPINA3, CEACAM5 -> Cholinergic urticaria
IDH1, STMN1, SOX9 -> Chondroblastic osteosarcoma
TP53 -> Chondroblastoma, malignant
GDF5, BMPR1B, DMP1, GDF5-AS1 -> Chondrodysplasia, Grebe type
PAM16, CORO7-PAM16 -> Chondrodysplasia, Megarbane-Dagher-Melki Type
BMPR1B -> Chondrodysplasia, acromesomelic, with genital anomalies
PTH1R, PTH, PTHLH -> Chondrodysplasia, blomstrand type
RAD51B, LAMA4 -> Chondroid Hamartoma
MRTFB, C11orf95 -> Chondroid lipoma
GALNS -> Chondroitin sulfate excretion in urine
FN1 -> Chondrolysis of articular cartilage
CD44, SLC29A2 -> Chondromatosis
TGFB1 -> Chondromyxoid fibroma of bone
MIR141 -> Chondrosarcoma metastatic
TP53 -> Chondrosarcoma of bone
SMUG1 -> Chondrosarcoma recurrent
ERBB2, H3-3A, H3-3B, TP53 -> Chondrosarcoma, Clear Cell
SMAD1, ADIPOQ, RETN -> Chondrosis
PRKCA, SLC9A3R1 -> Chordoid Glioma of the Third Ventricle
SLC9A3R1 -> Chordoid meningioma
GSK3B, MGMT, SMARCB1 -> Chordoma of clivus
ADCY5, NKX2-1, HTT -> Chorea, Benign Familial
NKX2-1, CACNA2D2 -> Chorea, Senile
NKX2-1 -> Choreoathetosis And Congenital Hypothyroidism
PGR -> Chorioallantoic placenta
ACVRL1, GUCA1A, GUCY2D, PRPH2, CRB1 -> Choriocapillaris atrophy
PNPLA6 -> Chorioretinal Dystrophy, Spinocerebellar Ataxia, and Hypogonadotropic Hypogonadism
CHM, DPP6, POU3F4, RP2, ADAMTS18 -> Chorioretinal degeneration
